Relations of Homo sapiens FAM78B in curated interaction databases, through Pathway Commons

FAM78B interacts with ANKRD13D (IntAct/BioGRID) [PMID 28514442, 33961781]; FRYL (IntAct/BioGRID) [PMID 28514442]; MAD2L2 (IntAct/BioGRID) [PMID 28514442, 33961781]; RPS27A (IntAct/BioGRID) [PMID 28514442, 33961781]; VPS13C (IntAct/BioGRID) [PMID 28514442, 33961781].